Transcription factor: ZNF354A (zinc finger protein 354A)
Species: Homo sapiens
Database: ChEA3 tissue library, hematopoietic
Content: genes co-expressed with the factor in samples of this tissue

Co-expressed genes (300):
ALDH7A1P4 NLRP14 TRBV4-1 ZNF441 CTB-33G10.1 RP11-61L23.2 GS1-590J6.2 AMY2B GYS2 LIMK2 GDPD4 TGM4 TRAJ49 TRBJ2-7 CTD-3148I10.9 NANOGNBP3 RPL7P4 YWHAEP1 CAMK4 RP11-75A9.1 HNRNPA3P9 ZFAND4 RP1-181J22.1 XTBD1 NR1I2
ZBTB2 ZNHIT6 TRAT1 ZC3H4 FASTKD3 ITGB1BP1 NUDCD2 STAU2 AMY1C ZNF527 EVL OXNAD1 ZNF84 ZNF830 RP1-199H16.6 POU5F1P6 ABCD4 APOOP5 ARSF MMS22L ZNF506 IQCN RLIMP2 RP11-673D15.7 TSLIG1
CTC-559E9.6 METTL24 ZNF843 JAK1 PLCXD1 SPMAP1 DDX19A MTHFD2L NAPG RAPSN KRTAP13-3 PASK THNSL2 WDR31 AC006509.4 AMYP1 RP11-109N23.6 PDE7B PCDHB16 PDSS2 SLC5A12 DAOA RP11-10G12.2 CCL3P1 CHCHD2P8
OR51E2 AFG2A ARMC10 FAM131B CCDC38 KCNA3 RP4-800M22.4 C1QTNF2 EBF2 CLBA1 C4BPA LLNLF-187D8.1 AP1M1 TRBC2 PRKX NLRP5 RP11-104D21.2 UGT8 SPIRE2 SHISAL2A RP11-393K12.4 KCNT1 HSD11B1L FLT3LG IGHV4OR15-8
SMDT1 ARHGEF39 MYO15A RPS15A WDR43 CCDC27 RP11-805L22.2 RPS7P15 RAB11FIP2 GSDMB LACTB2 TMEM62 MOBP STRA6 TSEN2 LYRM2 RP11-260N14.1 RP11-115M14.1 AS3MT PCED1B SH2D6 ZKSCAN4 ARHGEF4 MRPL14 UBTFL8
OMA1 C8orf44-SGK3 RP11-134E15.2 PPIAL4C S1PR3 INKA2 GLO1 CTD-2623H2.7 RP11-462B18.1 MAP2K6 SIVA1 ASAP1 DCAF4 DNAJB4 RP11-15J10.8 SLC25A42 RP11-235E17.2 AC006011.4 NDE1P2 RGS9 EFHD1 RP11-576C12.1 RP11-701I24.1 KCNK3 TERB1
URM1 MANSC1 ACOXL FEM1A RAB22A SGPP2 DMBT1L1 PRADC1P1 SMIM22 GRK5 AGMAT LRRC58 FBXW10 ENDOV AC010886.2 RP11-321C24.4 YWHAQP5 RUNDC3B TDO2 STMND1 RP11-77H9.1 WNK2 NBPF2P WRAP73 TRAC
CTC-543D15.1 DNAJC15 MIF4GD SON BSND FBXW12 IFITM9P C10orf143 MRPS31P5 PRKAG3 ZNF90P3 OR13I1P RBFOX3 PRSS27 GGT6 SLC1A6 AP000619.6 TTLL10 AMPH TP53AIP1 LONP2 MTFMT RP11-63P12.2 RP11-680L20.1 RAB39A
FBXO40 TTC39A SSPOP CNGA4 TNFSF15 BEX4 RBM6 E2F3P2 RP4-781L3.1 LRRC37A5P VIPR2 CYP4F8 RYKP1 VPS33B KLF2P1 PLEKHS1 TMEM130 GJD4 C20orf144 HVCN1 GOSR2 POLR2D WDR93 AC073065.3 OR4A6P
TNNT2 SH2D3A PUS10 TIAL1 CTD-2587H24.1 PRELP ODF2L GNAI1 SLC28A2 MYO1H SMG1P6 KIAA1549L HCN1 AC090154.1 CCDC40 PXMP4 TANGO6 IGHVIII-20-2 VDAC1P4 LRRD1 GARIN2 UQCC6 KDM2B SPMIP5 RP11-613H2.2
ADAM5 SRSF12 B3GALT1 AL353898.1 FLJ42102 PDE4C LDLRAD1 ASIC4 INGX ABHD11 RP11-473P24.2 L2HGDH NCCRP1 TMEM52B SLC13A1 RNF207 RIMKLA SCRG1 IGHV1OR15-3 ABCB5 TCF7 GRIN2B ST6GALNAC2 PXYLP1 STX12
MAPK10 CFL1P1 GIMAP7 WWP1P1 PCYT1B ACBD7 RPL21P122 FAM76A RP13-198D9.4 EPHA10 SLC47A1 NLRP8 RP11-244N20.7 ARL5C SLC25A16 BRD9P2 NPAS2 PLPP2 RP3-399J4.4 TINAGL1 AKAP10 CTD-2342I9.1 AMD1P4 SULT2A1 UGT1A1
